iModulon: FpvR iModulon
Species: Pseudomonas aeruginosa PAO1
Database: iModulonDB, dataset precise364
Regulator: FpvR
Function: Ferripyoveridine system
Category: Metal Homeostasis
Overlap with the known regulon: precision 80%, recall 100%
Method: independent component analysis of an RNA expression compendium
Expression variance explained: 0.31%

Member genes:
- PA2384: hypothetical protein [Inorganic ion transport and metabolism]
- fpvA (PA2398): ferripyoverdine receptor [Cell wall/membrane/envelope biogenesis]
- PA2403: hypothetical protein [Function unknown]
- PA2404: hypothetical protein [Function unknown]
- PA2405: hypothetical protein
- PA2406: hypothetical protein
- PA2407: adhesion protein [Inorganic ion transport and metabolism]
- PA2408: ABC transporter ATP-binding protein [Inorganic ion transport and metabolism]
- PA2409: ABC transporter permease [Inorganic ion transport and metabolism]
- PA2410: hypothetical protein [Inorganic ion transport and metabolism]
